Organism: Rattus norvegicus
Source: miRDB v6.0
Method: targets predicted by MirTarget, scored from 50 to 100; a score above 80 is most likely real

Predicted targets, score 80 to 90 (45):
Arf6, Suv39h2, Chd6, Pik3ca, Cftr, Cdk19, Slc38a2, Erlec1, Osbpl8, Fdx2, Cnpy2, Sel1l, Nexmif, Tsc22d1, Pja2, Anks1b, Erp44, Fscn3, Rarb, Peg12, Luc7l2, Nr1d2, Ei24, Dnajb14, Zbtb1,
Grk5, Tmed2, Upp2, Dhx15, Fam168a, Fundc2b, Cacna1c, Neurod4, Nod2, Ptgr3, Mapk9, Gab1, Ranbp6, Scamp1, Hnrnpk, Zeb1, Stk17b, Etnk1, Ccl20, Cul4b

Predicted targets, score 90 to 100 (23):
Dio2, Cpsf6, Elk3, Meox2, Ranbp1, Mmp1, Tada2b, Mlycd, Gprc5a, Purb, Fshr, Tacr1, Fahd1, Myoz2, Rasgrp1, Crem, Inpp5a, Lrrn1, Lmbrd2, Raph1, Slc25a4, Dnajc21, Rabgap1

Transcript models since retired from RefSeq, score 80 or more (1):
- NM_001039341

microRNA: rno-miR-217-3p
